Organism: Homo sapiens
Source: ChEA3 tissue library, retina
Content: genes co-expressed with the factor in samples of this tissue

Co-expressed genes (300):
GJB4, PRG4, CRYBG2, SERPINB11, GSDMC, CDC50B, STEAP4, TMPRSS11E, LPAR5, VSIG4, KRT78, NECTIN4, DPT, KLK13, RASSF6, GRHL3, ALDH3B2, SACK1C, SCUBE2, DUOX1, XPNPEP2, SLCO2A1, HP, EPHA1, COMP,
SBSN, MUC5AC, MAPK13, STAB1, IDO1, ERP27, KLK7, GJA4, NFAM1, DENND2C, GGT5, LILRB5, ACE2, ATP8B4, POU2AF3, IL36G, GGT3P, AC004381.8, HTR3A, FAM3B, CYP2A13, MTND2P21, HMGB1P32, TLX1, MTND1P11,
C1QC, RP11-15J23.1, HNRNPA1P73, OR5I1, OR4C5, OR10G3, CTD-2132H18.5, RP11-294C11.8, OR52W1, SLC36A3, MTND2P24, PYHIN5P, TRBV7-3, CEACAM7, GALNTL5, CRTAM, SFT2D3, NBPF6, RAET1E, RP11-1109M24.14, DMBT1L1, HNRNPA3P4, SSX2B, CYP2C18, RP11-60C6.3,
HLA-DRB6, SLC6A14, OR10H3, AC110926.4, G6PC1, GOLGA6A, OR7E115P, RP11-536C10.13, MTCO1P48, CSTL1, HSD3B1, ASB2, MRC1, MTCO1P9, CXorf51B, GOLGA6L1, TERB1, CCDC63, ANXA8L1, FAM221B, MTND3P2, ARHGAP30, SERPINB4, ACSM3, OVCH1,
C1orf105, TRPC6P1, ENPP6, OR1L8, RP11-30P21.2, UBE2L5, RAB6C-AS1, AC115115.4, RPL34P3, TRPV6, SPATA31G1, RP11-15B24.5, AIF1, NLRP12, AC079325.6, ANP32D, OR52A1, AKAP4, SLC15A1, SPACA7, KLF17, LINC03042, HNRNPA3P11, ADAM2, OR1J1,
KRTAP21-4P, PRR30, CLEC2A, KRT126P, CYP2A6, RP11-88L20.1, RP1-223H12.5, SSX1, PBOV1, OR4C7P, PTCHD1, CFAP97D1, AC098614.3, DDX3P3, SCGB2A2, ADAM18, GOLGA2P9, AKR1B10P2, ACSM5, RP11-548K12.2, GFRAL, MTND3P25, IGHVII-44-3, MUC2, TNFRSF1B,
BPIFA4P, ADIPOQ, FOXI2, RPS2P45, HAMP, HRH4, MTND1P14, MTND6P2, ANTXRL, C8orf74, SPATA31A7, OR2M7, FAM227B, EXD1, KRTAP6-3, ANKRD22, ZNF440, OR4A2P, LRRC25, DNM1P34, AC015922.5, RP11-726G23.12, ZNF345, F9, RP1-130L23.1,
ZNF479, OR4K8P, RP11-403F21.4, MTND5P7, IGHV5-51, CYP3A43, UGT1A7, MTCO2P9, RP11-279O22.1, ALG1L2, SLC2A9, C11orf40, CTD-2613O8.1, TSGA13, MTND4P26, FER1L6, OR10K2, CASP5, LAIR1, RP11-432M8.5, TNFSF14, ASGR2, BEND2, RP11-526D8.7, IGLV2-23,
KLK4, TBC1D21, MTCYBP3, APOC4-APOC2, RP11-169K17.2, C8A, GOLGA8IP, GRAP2, ARHGAP24, LRRC37A11P, CD300LD, RP5-905H7.7, FTLP6, GEMIN6, CASP1P2, RP11-16E18.1, OTOG, SPATA31C1, PRPF19P1, TCAM1P, MTND2P33, CLPS, TRIM40, MTCO3P5, MTND3P3,
SERPINA9, SPZ1, RP11-226P1.1, GLULP3, FAM110D, CFHR5, GRID1, PIK3R6, CCR5, KB-1980E6.2, SPMIP11, CIROZ, RP11-652G5.1, ARGFX, NUTM1, MAGEA11, RP11-797H7.1, LCK, AC131263.1, MTCO2P17, MTCYBP11, DPEP2, KIR2DS2, REG1A, GAGE1,
OR4K3, TRIM72, OR52E8, RP11-119H12.3, SOST, SIGLEC11, LDHBP1, AC092162.2, MTND6P20, EMX2, GZMB, MTND6P10, MTND2P22, MTND5P19, IGHVII-20-3, WNT9B, RP11-654F3.1, DEFB129, TRBV14, AXDND1, FPR2, RP11-760D2.13, XXBAC-BPG637J10.3, GOLGA6D, ICOS,
RP11-666A1.7, NR1H4, A1CF, RP11-81A1.8, USP29, TNNI3, IGHV3-49, RP11-189G24.2, XIRP2, C2CD4A, ALLC, AC107081.1, CDHR4, ABCC6P2, AC005086.2, ZBTB7C, MTCO2P1, FCRL4, SLC36A2, CH17-132F21.4, RP11-114G11.3, AC010967.1, LPO, PTPN7, CD1B

Transcription factor: PAX3 (paired box 3)
